# congenital secretory sodium diarrhea 3

Organism: Homo sapiens
Source: Rat Genome Database disease ontology annotations
Evidence codes: EXP inferred from experiment; IAGP association of genotype and phenotype

A secretory diarrhea that has material basis in homozygous or compound heterozygous mutation in the SPINT2 gene on chromosome 19q13.

Genes annotated directly (1):
- SPINT2 (serine peptidase inhibitor, Kunitz type 2): EXP from CTD; IAGP from ClinVar; IAGP from OMIM; 5 more

Identifier: DOID:0060781
Synonyms: congenital secretory sodium diarrhea 3, syndromic; congenital secretory sodium diarrhea 3, with or without other congenital anomalies; congenital secretory sodium diarrhoea 3; congenital secretory sodium diarrhoea 3 syndromic; congenital secretory sodium diarrhoea 3 with or without other congenital anomalies; congenital sodium diarrhea
Parent terms: is a secretory diarrhea; is a autosomal recessive disease; is a congenital diarrhea; is a inherited metabolic disorder; is a Multiple Abnormalities
